Set: U031
Species: Homo sapiens
Database: Harmonizome dataset COSMIC Cell Line Gene CNV Profiles
Set type: cell line
Association: gene-cell line associations by copy number variation of gene across cell lines
Measurement: copy number variation by microarray

Low copy number (1):
- SDHAP2 (SDHA pseudogene 2)
